# embryo tissue necrosis

Organism: Mus musculus (genes given as human orthologs)
Source: Harmonizome dataset MPO Gene-Phenotype Associations
Set type: phenotype
Association: gene-phenotype associations from phenotyping studies of knockout mice
Measurement: association by various assays depending on phenotype

morphological changes resulting from pathological death of some or all embryo tissue; usually due to irreversible damage (Mammalian Phenotype Ontology, MP_0013241)

Genes (35):
CSK, DLC1, DLL4, ENG, F2, F3, FXN, G6PD, GATA1, GCM1, HSP90AB1, ISL1, JAG1, KDR, KLF2, MAP2K1, MAP3K7, MTTP, NFATC1, NOA1, NUMB, PISD, PTPN9, RDH10, RHEB,
RUNX1, SCN5A, SLC25A19, SLC8A1, TAL1, TCF7L2, TEK, TFRC, TGFB1, XBP1

Link: http://www.informatics.jax.org/searches/Phat.cgi?id=MP:0013241
